Acteoside
Homo sapiens, DSigDB

Evidence: PubChem bioassay activity

Targets (7):
- ABL1 (ABL proto-oncogene 1, non-receptor tyrosine kinase)
- GFER (growth factor, augmenter of liver regeneration)
- POLI (DNA polymerase iota): Potency 21.1923 uM
- POLK (DNA polymerase kappa): Potency 22.3872 uM
- PRMT1 (protein arginine methyltransferase 1)
- PSIP1 (PC4 and SRSF1 interacting protein 1): IC50 1.407 uM
- RIN1 (Ras and Rab interactor 1)
